Transcription factor: BBX (BBX high mobility group box domain containing)
Species: Homo sapiens
Database: ChEA3, ARCHS4 co-expression library
Content: the 300 genes whose expression follows the factor's most closely across public RNA-seq samples

Co-expressed genes (300):
CYBA, GNB2, RAB5C, SDF4, KTN1, FCGRT, RO60, PFN1, SCOC, RAB35, PTAR1, VASP, ATP6V0C, LYSMD1, OAZ1, GOLGB1, EFHD2, NIPBL, CSK, CORO1B, NAPA, MGAT1, GRINA, ZNF564, PIK3C2A,
MAN2B1, TYROBP, GRK2, PHIP, OGFR, ZBTB7B, ESRRA, LGALS9, ADRM1, PLEKHM2, SH3BP1, TMEM259, MAP2K2, CAPZB, PRELID1, PPP1CA, GRN, ARHGAP5, ZYX, BPTF, PLEKHO2, SPI1, RALY, TALDO1, PPP4C,
TPR, STK40, RAB1B, MAP3K11, SIRPA, RPS6KA1, IMPDH1, DDX6, EHBP1L1, PPP1R12C, BAX, ARRB2, TCIRG1, SYNE2, NADK, OSCAR, FRYL, ABHD17A, TRIP11, ARHGDIA, AGPAT2, UNC93B1, COPE, PPP1R9B, AP1B1,
NUCB1, CHMP4B, RSF1, DNM2, ARAP1, PPP1R12A, PRKACA, PPP6R1, ANAPC2, ZNF787, APH1A, KLF16, CEBPB, GSK3A, CTSZ, CTDNEP1, HHAT, PILRA, ZNF865, CDC42BPA, BRWD1, RBM42, NDUFV1, GOLGA4, USP34,
GAA, CHMP1A, EVI5, ANXA11, PTK2, TEAD1, CDC34, REXO1, TNFRSF14, TASOR, ERBIN, GRK6, GAK, RIF1, SCO2, HCK, LMAN2, ABHD12, SREK1, TNRC6B, CFL1, TYMP, SBNO2, FTL, YIPF6,
ITGB2, PRKCD, HLTF, RGPD6, RHOBTB3, PCMTD1, CLCN7, ATXN7L3, PNPLA6, RIN3, PPP1R18, ARPC1B, MRPL12, TNFRSF1B, CD68, NINJ1, LMF2, RXRA, AURKAIP1, STK11, ZDBF2, TLE5, ATP6V0B, ISOC2, RDX,
PIM3, ACAA1, MAPKAPK2, NCF4, SLC15A3, SHPRH, SH3BP5L, HIRA, BDP1, CORO1A, WAS, TFE3, NOP53, TWF2, AKAP9, SEPTIN7, TUT4, SRM, PKN1, SNX8, AKT1, CLASRP, ZNF518A, MAP2K3, KDM5A,
CEBPA, GUK1, MED15, CHD9, SBNO1, MED25, UBALD1, U2AF2, DPP7, ARF5, CAPN15, SNRPB, GMIP, ARID2, PKN2, POLK, FBRS, PRR13, MTRNR2L12, MGA, CSNK1G2, ZNF184, UPF1, IFI30, ARL6IP4,
STAT6, DENND4B, MSRB1, TGFB1, EGLN2, DST, SLC66A2, GPX1, GNAI2, XRN1, NBEAL2, FASTK, HP1BP3, DOK3, RB1CC1, MGAT4B, SNRNP70, TPD52L2, RLIM, ACADVL, SLC7A7, CPSF2, PCBP1, RAD21, TOR1AIP2,
ARHGAP4, PGAP6, PHAX, TAX1BP1, CCR1, TYK2, TOM1, LAPTM5, INO80E, SHKBP1, AKT1S1, PPIF, KMT2C, AP5Z1, DGKZ, MAN1A2, SLK, RER1, C5AR1, NRROS, MPHOSPH9, BIRC6, SYNGR2, PALS1, TBL1XR1,
MICAL1, MIB1, ATP6V0D1, KCNAB2, PHF6, TMUB1, MAP7D1, RAPGEF1, SGTA, RHOT2, NELFB, SF3A2, DUS1L, FGR, LILRB2, CLUH, PTPN6, KIAA2013, ENGASE, DNAJC5, NF1, HDAC10, CSNK1A1, ARHGEF10L, FLOT1,
NDOR1, ITGAX, SMAP2, TAOK1, DEF8, RFC1, COL4A5, N4BP2L2, FER, LYPLA2, PRPF19, MOGS, SCAF11, PITPNM1, EIF3G, ARHGEF2, PTGES2, AP5B1, ANPEP, WDR1, SIGLEC9, TRABD, MAZ, BLVRB, PLCB2
